Organism: Xenopus tropicalis
Source: Gene Ontology annotations
Aspect: cellular component
Evidence codes: IBA biological aspect of ancestor

Genes annotated directly (2):
- rmi1: part of, IBA
- top3a (DNA topoisomerase III alpha): part of, IBA

GO term: RecQ family helicase-topoisomerase III complex
A complex containing a RecQ family helicase and a topoisomerase III homologue (a member of the topoisomerase type IA subfamily); may also include one or more additional proteins; conserved from E. coli to human.
Identifier: GO:0031422
Synonyms: RecQ helicase-Topo III complex
Parent terms: is a DNA helicase complex; part of chromosome
